Organism: Caenorhabditis elegans
Source: WormEnrichr library Coexpression Predicted GO Cellular Component 2018
Set type: genes predicted for the term from their co-expression with genes already linked to it

Genes (68):
- asd-1 (RRM domain-containing protein)
- B0336.13 (Transcription initiation factor IIA small chain homolog)
- bir-1 (Chromosomal passenger complex protein bir-1)
- bub-3 (Mitotic checkpoint protein bub-3)
- bud-31 (Protein BUD31 homolog)
- cdk-4 (Cyclin-dependent kinase 4 homolog)
- cdl-1 (Histone RNA hairpin-binding protein)
- cebp-2 (CCAAT/enhancer-binding protein homolog 2)
- cec-3 (Chromo domain-containing protein cec-3)
- cic-1 (Cyclin-C)
- cks-1 (Cyclin-dependent kinases regulatory subunit)
- coq-4 (Ubiquinone biosynthesis protein coq-4, mitochondrial)
- cpf-2 (RRM domain-containing protein)
- crn-1 (Flap endonuclease 1)
- csc-1 (Chromosome segregation and cytokinesis defective protein 1)
- cyb-1 (G2/mitotic-specific cyclin-B1)
- dib-1 (Thioredoxin-like protein)
- dpy-30 (Dosage compensation protein dpy-30)
- dscc-1 (Sister chromatid cohesion protein DCC1)
- elb-1 (Ubiquitin-like domain-containing protein)
- fbxl-2 (F-box domain-containing protein)
- fndc-1 (FUN14 domain-containing protein fndc-1)
- gut-2 (U6 snRNA-associated Sm-like protein LSm2)
- his-72 (Histone H3.3 type 2)
- htz-1 (Histone H2A.V)
- jmjd-2 (Lysine-specific demethylase 4)
- kbp-2 (Mediator of RNA polymerase II transcription subunit 21)
- lido-9 (Alcohol dehydrogenase transcription factor myb/sant-like protein)
- lin-37 (uncharacterized protein)
- lin-53 (putative histone-binding protein lin-53)
- lin-65 (ML domain-containing protein;RING-type domain-containing protein;uncharacterized protein)
- lsm-5 (U6 snRNA-associated Sm-like protein LSm5)
- mdf-2 (HORMA domain-containing protein;Mitotic spindle assembly checkpoint protein MAD2A)
- mdt-18 (Mediator of RNA polymerase II transcription subunit 18)
- mif-3 (MIF-like protein mif-3)
- mis-12 (uncharacterized protein)
- mrg-1 (Mortality factor related protein 1)
- mvb-12 (Multivesicular body subunit 12A)
- mxl-2 (Max-like protein homolog 2)
- pcn-1 (Proliferating cell nuclear antigen)
- pri-2 (DNA primase large subunit)
- rfc-2 (Replication factor C subunit 2)
- rfc-3 (Replication factor C subunit 3)
- rnp-3 (RRM domain-containing protein)
- rnp-5 (RRM domain-containing protein)
- rpb-6 (putative DNA-directed RNA polymerases I, II, and III subunit RPABC2)
- rpb-7 (DNA-directed RNA polymerase II subunit RPB7)
- rsp-2 (putative splicing factor, arginine/serine-rich 2)
- rsp-4 (putative splicing factor, arginine/serine-rich 4)
- rsp-6 (putative splicing factor, arginine/serine-rich 6)
- sap-49 (Splicing factor 3B subunit 4)
- sas-5 (Spindle assembly abnormal protein 5)
- sftb-6 (Splicing factor 3B subunit 6-like protein)
- smo-1 (Small ubiquitin-related modifier)
- snr-5 (putative small nuclear ribonucleoprotein F)
- snr-6 (putative small nuclear ribonucleoprotein E)
- snrp-3 (U1 small nuclear ribonucleoprotein C)
- ssup-72 (RNA polymerase II subunit A C-terminal domain phosphatase ssup-72)
- swsn-2.2 (SWI/SNF chromatin-remodeling accessory subunit 2)
- T19H12.2 (Acidic leucine-rich nuclear phosphoprotein 32-related protein 2)
- taf-6.1 (TAF (TBP-associated transcription factor) family;TAF6 C-terminal HEAT repeat domain-containing protein;Transcription initiation factor TFIID subunit 6)
- tba-1 (Tubulin alpha chain)
- tipn-1 (Protein TIPIN homolog)
- ubc-16 (Ubiquitin-conjugating enzyme E2 W)
- ung-1 (Uracil-DNA glycosylase)
- wdr-5.1 (WD repeat-containing protein wdr-5.1)
- Y48A6B.3 (Putative H/ACA ribonucleoprotein complex subunit 2-like protein)
- ZK973.9 (SS18 N-terminal domain-containing protein)

Set: nuclear heterochromatin (GO:0005720)
